crossed form four-way junction DNA binding
Mus musculus, Gene Ontology annotations

Binding to a DNA segment containing the crossed form of a four-way junction, also known as a Holliday junction, a structure where two DNA double strands are held together by reciprocal exchange of two of the four strands, one strand each from the two original helices. The crossed form of a four-way junction cannot be diagrammed without any of the strands crossing over, and instead contains a single crossover between two of the strands.

Identifier: GO:0000402
Synonyms: crossed form Holliday junction binding
Parent terms: is a four-way junction DNA binding
Aspect: molecular function
Evidence codes: ISO sequence orthology

Genes annotated directly (1):
- Hmgb1 (high mobility group box 1): enables, ISO
